# DG(14:1(9Z)/18:4(6Z,9Z,12Z,15Z)/0:0)

Organism: Homo sapiens
Source: Harmonizome dataset HMDB Metabolites of Enzymes
Set type: metabolite
Association: protein-metabolite associations by manual literature curation
Measurement: association by literature curation

Genes (120):
- AGK (acylglycerol kinase)
- AKAP13 (A-kinase anchoring protein 13)
- ARAF (A-Raf proto-oncogene, serine/threonine kinase)
- ARHGAP29 (Rho GTPase activating protein 29)
- ARHGAP45 (Rho GTPase activating protein 45)
- ARHGEF2 (Rho/Rac guanine nucleotide exchange factor 2)
- ARHGEF28 (Rho guanine nucleotide exchange factor 28)
- AWAT1 (acyl-CoA wax alcohol acyltransferase 1)
- AWAT2 (acyl-CoA wax alcohol acyltransferase 2)
- BRAF (B-Raf proto-oncogene, serine/threonine kinase)
- CDC42BPA (CDC42 binding protein kinase alpha)
- CDC42BPB (CDC42 binding protein kinase beta)
- CDC42BPG (CDC42 binding protein kinase gamma)
- CDIPT (CDP-diacylglycerol--inositol 3-phosphatidyltransferase)
- CDS1 (CDP-diacylglycerol synthase 1)
- CDS2 (CDP-diacylglycerol synthase 2)
- CEL (carboxyl ester lipase)
- CHN1 (chimerin 1)
- CHN2 (chimerin 2)
- CHPT1 (choline phosphotransferase 1)
- CIT (citron rho-interacting serine/threonine kinase)
- DAGLA (diacylglycerol lipase alpha)
- DAGLB (diacylglycerol lipase beta)
- DEF8 (differentially expressed in FDCP 8 homolog)
- DGAT1 (diacylglycerol O-acyltransferase 1)
- DGAT2 (diacylglycerol O-acyltransferase 2)
- DGAT2L6 (diacylglycerol O-acyltransferase 2 like 6)
- DGKA (diacylglycerol kinase alpha)
- DGKB (diacylglycerol kinase beta)
- DGKD (diacylglycerol kinase delta)
- DGKE (diacylglycerol kinase epsilon)
- DGKG (diacylglycerol kinase gamma)
- DGKH (diacylglycerol kinase eta)
- DGKI (diacylglycerol kinase iota)
- DGKK (diacylglycerol kinase kappa)
- DGKQ (diacylglycerol kinase theta)
- DGKZ (diacylglycerol kinase zeta)
- GAL3ST1 (galactose-3-O-sulfotransferase 1)
- GMIP (GEM interacting protein)
- KSR1 (kinase suppressor of ras 1)
- KSR2 (kinase suppressor of ras 2)
- LIPC (lipase C, hepatic type)
- LIPE (lipase E, hormone sensitive type)
- LIPF (lipase F, gastric type)
- LIPG (lipase G, endothelial type)
- LPL (lipoprotein lipase)
- MOGAT1 (monoacylglycerol O-acyltransferase 1)
- MOGAT2 (monoacylglycerol O-acyltransferase 2)
- MOGAT3 (monoacylglycerol O-acyltransferase 3)
- MYO9A (myosin IXA)
- MYO9B (myosin IXB)
- PCYT1A (phosphate cytidylyltransferase 1A, choline)
- PDZD8 (PDZ domain containing 8)
- PGS1 (phosphatidylglycerophosphate synthase 1)
- PITPNM1 (phosphatidylinositol transfer protein membrane associated 1)
- PLCB1 (phospholipase C beta 1)
- PLCB2 (phospholipase C beta 2)
- PLCB3 (phospholipase C beta 3)
- PLCB4 (phospholipase C beta 4)
- PLCD1 (phospholipase C delta 1)
- PLCD3 (phospholipase C delta 3)
- PLCD4 (phospholipase C delta 4)
- PLCE1 (phospholipase C epsilon 1)
- PLCG1 (phospholipase C gamma 1)
- PLCG2 (phospholipase C gamma 2)
- PLCH1 (phospholipase C eta 1)
- PLCH2 (phospholipase C eta 2)
- PLCZ1 (phospholipase C zeta 1)
- PLEKHM1 (pleckstrin homology and RUN domain containing M1)
- PLEKHM1P1 (pleckstrin homology and RUN domain containing M1 pseudogene 1)
- PLEKHM3 (pleckstrin homology domain containing M3)
- PLPP1 (phospholipid phosphatase 1)
- PLPP2 (phospholipid phosphatase 2)
- PLPP3 (phospholipid phosphatase 3)
- PNLIP (pancreatic lipase)
- PNLIPRP1 (pancreatic lipase related protein 1)
- PNLIPRP2 (pancreatic lipase related protein 2 (gene/pseudogene))
- PNLIPRP3 (pancreatic lipase related protein 3)
- PNPLA2 (patatin like domain 2, triacylglycerol lipase)
- PNPLA3 (patatin like domain 3, 1-acylglycerol-3-phosphate O-acyltransferase)
- PNPLA4 (patatin like domain 4, phospholipase and triacylglycerol lipase)
- PRKCA (protein kinase C alpha)
- PRKCB (protein kinase C beta)
- PRKCD (protein kinase C delta)
- PRKCE (protein kinase C epsilon)
- PRKCG (protein kinase C gamma)
- PRKCH (protein kinase C eta)
- PRKCI (protein kinase C iota)
- PRKCQ (protein kinase C theta)
- PRKCZ (protein kinase C zeta)
- PRKD1 (protein kinase D1)
- PRKD2 (protein kinase D2)
- PRKD3 (protein kinase D3)
- RACGAP1 (Rac GTPase activating protein 1)
- RAF1 (Raf-1 proto-oncogene, serine/threonine kinase)
- RAPGEF2 (Rap guanine nucleotide exchange factor 2)
- RASGRP1 (RAS guanyl releasing protein 1)
- RASGRP2 (RAS guanyl releasing protein 2)
- RASGRP3 (RAS guanyl releasing protein 3)
- RASGRP4 (RAS guanyl releasing protein 4)
- RASSF1 (Ras association domain family member 1)
- RASSF5 (Ras association domain family member 5)
- ROCK1 (Rho associated coiled-coil containing protein kinase 1)
- ROCK2 (Rho associated coiled-coil containing protein kinase 2)
- SGMS1 (sphingomyelin synthase 1)
- SGMS2 (sphingomyelin synthase 2)
- SNTG1 (syntrophin gamma 1)
- STAC (SH3 and cysteine rich domain)
- STAC2 (SH3 and cysteine rich domain 2)
- STAC3 (SH3 and cysteine rich domain 3)
- TNS2 (tensin 2)
- TRPC3 (transient receptor potential cation channel subfamily C member 3)
- TRPC6 (transient receptor potential cation channel subfamily C member 6)
- TRPC7 (transient receptor potential cation channel subfamily C member 7)
- UNC13A (unc-13 homolog A)
- UNC13B (unc-13 homolog B)
- UNC13C (unc-13 homolog C)
- VAV1 (vav guanine nucleotide exchange factor 1)
- VAV2 (vav guanine nucleotide exchange factor 2)
- VAV3 (vav guanine nucleotide exchange factor 3)

Link: http://www.hmdb.ca/metabolites/HMDB07048
